Organism: Macaca mulatta
Source: Gene Ontology annotations
Aspect: biological process
Evidence codes: IEA electronic annotation; ISS sequence or structural similarity

Genes annotated directly (1):
- TNP2 (transition protein 2): involved in, ISS

Genes annotated directly: involved in, IEA (7):
ASTL, CCBE1, GSK3B, NKD2, NLRC4, RHBDD1, SUFU

Further genes annotated to more specific terms (8):
- HPN (hepsin)
- F12 (coagulation factor XII)
- CLEC3B (C-type lectin domain family 3 member B)
- ANXA2 (annexin A2)
- MELTF (melanotransferrin)
- PLGRKT (plasminogen receptor with a C-terminal lysine)
- MYH9 (myosin heavy chain 9)
- GSN (gelsolin)

GO term: positive regulation of protein processing
Any process that increases the rate, frequency or extent of protein maturation by peptide bond cleavage.
Identifier: GO:0010954
Synonyms: positive regulation of protein maturation by peptide bond cleavage
Parent terms: is a positive regulation of proteolysis; is a regulation of protein processing; is a positive regulation of protein maturation
Regulates: positively regulates protein processing
Child terms with annotated genes: Factor XII activation (1); positive regulation of plasminogen activation (6); positive regulation of protein processing in phagocytic vesicle (2)
